MP_ABNORMAL_NOCICEPTION_AFTER_INFLAMMATION
Mus musculus, MSigDB 2026.2.Mm, Mammalian Phenotype Ontology

changes in pain thresholds after inflammation

Exact source: MP:0002736

Members (43):
Adora3, Cd200r1, Ptgs2, Lpar5, Scn9a, Crip2, Tmem45b, Trpv4, Mmp24, Grm5, Esr2, Prokr1, Frmpd4, Hoxd1, Glra3, Prkcg, Esr1, Pm20d1, Kcnd2, Nr2f6, Gria2, Scn11a, Mrgprd, Ntrk1, Cd200l2,
Ptger1, Cacna2d3, Ptgs1, Aldh2, Kcnip3, Atpsckmt, Tacr1, Hmox2, Dlg4, Trpv1, Prkar1b, Ptprz1, Trpm8, Gria1, Homer1, Cckbr, Tafa4, Trpm3
